# TG(16:0/18:1(11Z)/18:1(11Z))

Organism: Homo sapiens
Source: Harmonizome dataset HMDB Metabolites of Enzymes
Set type: metabolite
Association: protein-metabolite associations by manual literature curation
Measurement: association by literature curation

Genes (34):
- CPT2 (carnitine palmitoyltransferase 2)
- LIPE (lipase E, hormone sensitive type)
- MOGAT1 (monoacylglycerol O-acyltransferase 1)
- SLC27A1 (solute carrier family 27 member 1)
- PNPLA3 (patatin like domain 3, 1-acylglycerol-3-phosphate O-acyltransferase)
- CETP (cholesteryl ester transfer protein)
- MOGAT3 (monoacylglycerol O-acyltransferase 3)
- LIPG (lipase G, endothelial type)
- CES1 (carboxylesterase 1)
- APOA1 (apolipoprotein A1)
- MOGAT2 (monoacylglycerol O-acyltransferase 2)
- LIPC (lipase C, hepatic type)
- CEL (carboxyl ester lipase)
- DGAT1 (diacylglycerol O-acyltransferase 1)
- CPT1B (carnitine palmitoyltransferase 1B)
- CD36 (CD36 molecule (CD36 blood group))
- P4HB (prolyl 4-hydroxylase subunit beta)
- DGAT2 (diacylglycerol O-acyltransferase 2)
- APOE (apolipoprotein E)
- LIPF (lipase F, gastric type)
- APOA5 (apolipoprotein A5)
- LPL (lipoprotein lipase)
- LIPA (lipase A, lysosomal acid type)
- CPT1A (carnitine palmitoyltransferase 1A)
- APOA4 (apolipoprotein A4)
- PNLIPRP2 (pancreatic lipase related protein 2 (gene/pseudogene))
- PNLIP (pancreatic lipase)
- PLB1 (phospholipase B1)
- MGLL (monoglyceride lipase)
- PNPLA4 (patatin like domain 4, phospholipase and triacylglycerol lipase)
- APOC3 (apolipoprotein C3)
- PNLIPRP1 (pancreatic lipase related protein 1)
- MTTP (microsomal triglyceride transfer protein)
- APOB (apolipoprotein B)

Link: http://www.hmdb.ca/metabolites/HMDB44088
